Organism: Mus musculus
Source: Alliance of Genome Resources disease annotations
Evidence codes: IEA electronic annotation

Associated genes (1):
- Dlg4 (discs large MAGUK scaffold protein 4): implicated via orthology, IEA based on DLG4 (Hsa)

Disease: autosomal dominant intellectual developmental disorder 62
An autosomal dominant intellectual developmental disorder that has material basis in caused by heterozygous mutation in the DLG4 gene on chromosome 17p13.
Identifier: DOID:0061035
Synonyms: autosomal dominant mental retardation 62; DLG4-RELATED SYNAPTOPATHY; intellectual developmental disorder 62; MRD62
Parent terms: is a autosomal dominant intellectual developmental disorder
